# Highly sodium permeable postsynaptic acetylcholine nicotinic receptors

Organism: Rattus norvegicus
Source: Reactome, Enrichment Map gene sets
Note: members projected from human orthologs

Genes (7):
Chrnd, Chrng, Chrnb4, Chrne, Chrnb2, Chrna3, Chrna4

Identifier: 10185705
